Aortic Valve Stenosis
Homo sapiens, DisGeNET, all sources

UMLS: C0003507
Class: Disease or Syndrome

Score 0.1 to 0.3 (51):
- NPPC (natriuretic peptide C)
- TNF (tumor necrosis factor)
- ENO3 (enolase 3)
- VWF (von Willebrand factor)
- GATA4 (GATA binding protein 4)
- NOTCH1 (notch receptor 1)
- EBP (EBP cholestenol delta-isomerase)
- GATA5 (GATA binding protein 5)
- ACTB (actin beta)
- CBL (Cbl proto-oncogene)
- CLIC2 (CLIC family member 2)
- NKX2-5 (NK2 homeobox 5)
- CYP24A1 (cytochrome P450 family 24 subfamily A member 1)
- FBN1 (fibrillin 1)
- FGFR1 (fibroblast growth factor receptor 1)
- FOXF1 (forkhead box F1)
- FLI1 (Fli-1 proto-oncogene, ETS transcription factor)
- GATA6 (GATA binding protein 6)
- GLB1 (galactosidase beta 1)
- IDUA (alpha-L-iduronidase)
- KRAS (KRas proto-oncogene, GTPase)
- LMNA (lamin A/C)
- LPA (lipoprotein(a))
- LTBP2 (latent transforming growth factor beta binding protein 2)
- SMAD4 (SMAD family member 4)
- SMAD6 (SMAD family member 6)
- NOTCH2 (notch receptor 2)
- CTSA (cathepsin A)
- NR2F2 (nuclear receptor subfamily 2 group F member 2)
- WT1 (WT1 transcription factor)
- CHST3 (carbohydrate sulfotransferase 3)
- ADAMTSL2 (ADAMTS like 2)
- WASHC5 (WASH complex subunit 5)
- B4GALT7 (beta-1,4-galactosyltransferase 7)
- TAB2 (TGF-beta activated kinase 1 (MAP3K7) binding protein 2)
- HAAO (3-hydroxyanthranilate 3,4-dioxygenase)
- NPHP3 (nephrocystin 3)
- CCDC22 (CCC complex scaffolding subunit CCDC22)
- ROBO4 (roundabout guidance receptor 4)
- BCOR (BCL6 corepressor)
- ARHGAP31 (Rho GTPase activating protein 31)
- IFIH1 (interferon induced with helicase C domain 1)
- CRELD1 (CRELD disulfide isomerase 1)
- SNIP1 (Smad nuclear interacting protein 1)
- EHMT1 (euchromatic histone lysine methyltransferase 1)
- SLC2A10 (solute carrier family 2 member 10)
- ADAMTS10 (ADAM metallopeptidase with thrombospondin type 1 motif 10)
- GNPTG (N-acetylglucosamine-1-phosphate transferase subunit gamma)
- AMER1 (APC membrane recruitment protein 1)
- ESCO2 (establishment of sister chromatid cohesion N-acetyltransferase 2)
- NEK8 (NIMA related kinase 8)

Score below 0.1, mostly text-mined (183):
REN, NLRP6, CRP, AGT, APOE, ACE, LGALS3, APOB, NPPB, TNFRSF11B, TGFB1, FN1, MAS1, MMP2, SPP1, PALMD, AHSG, APOA1, STS, CAD, CD86, FCGR3A, FCGR3B, IGF1, IL10,
MME, OGN, PON1, SDC4, NR1I2, MMRN1, MLC1, SIRT1, RETN, ACE2, MUC16, JAG1, AGTR2, AKT1, ALOX5, ARSD, BCL2, CFB, BGN, BMP7, BSG, VPS51, DDR1, RUNX2, CBS,
CD14, ENTPD1, CHGB, CLTA, CMA1, CNP, CPB2, CPOX, CRYGC, CCN2, CTH, CTSS, CYP11B2, DMD, ECE1, LPAR1, EDN1, EDNRA, ELN, ENG, ERBB4, ESR1, FH, FLNC, FOS,
FOSB, GAPDH, MSTN, GH1, GLS, GUCY2D, HSPA4, HSPD1, TNC, IL6, IL6R, ITGAM, ITGB3, JARID2, JUN, JUNB, JUND, KDR, LDLR, LEP, LGALS4, LOX, MMP3, MMP9, MMP13,
MMP14, MPG, MPO, MYH7, NINJ1, NT5E, SERPINE1, PIK3CA, PIK3CB, PIK3CD, PIK3CG, PITX1, PLTP, PPARG, PPP3CB, PSAP, PTPN1, PTPRC, S100A9, S100B, CCL2, SDC1, SLC2A1, SLC22A4, SOD3,
THBS2, THOP1, TLR2, TNNI3, TNNT2, TTN, TTR, VDR, CNBP, SCG2, OGT, CILP, TNFSF11, PDE5A, APLN, ADIPOQ, GDF15, AKAP12, PTDSS1, HDAC6, ATP6AP2, PDPN, OGA, PPARGC1A, UTS2,
ADAMTS13, WIF1, DKK1, CRTC1, IL17RA, KLF15, TBX22, KLF3, CRTAC1, RNLS, CHDH, MFN1, METTL3, MYL7, TRPV4, FTO, CRYGEP, PCSK9, SYPL2, C1QTNF9, STING1, TEX41, MIR10B, MIR126, MIR146A,
MIR19B1, MIR210, MIR34A, MIR423, MIR424, LINC00273, PDA1, LOC102724560
